Gene set: Myosin tail 2
Species: Homo sapiens
Database: Harmonizome dataset InterPro Predicted Protein Domain Annotations
Link: https://www.ebi.ac.uk/interpro/entry/IPR010926
Set type: protein domain
Association: protein-protein domain associations by sequence similarity to domain signatures
Measurement: association by computational motif search

Genes (7):
- MYO1F (myosin IF)
- MYO1G (myosin IG)
- MYO1D (myosin ID)
- MYO1E (myosin IE)
- MYO1C (myosin IC)
- MYO1B (myosin IB)
- MYO1A (myosin IA)
